hyperostosis
Rattus norvegicus, Alliance of Genome Resources disease annotations

A bone remodeling disease that results in an abnormal growth of located in bone.

Identifier: DOID:205
Synonyms: Bone Hypertrophies; Bone Hypertrophy; Hyperostoses; hypertrophy of bone
Parent terms: is a bone remodeling disease
Child terms with annotated genes: sclerosteosis (2); SOST-related sclerosing bone dysplasia (1); Worth syndrome (1); exostosis (8); Caffey disease (4); Paget disease of bone (21); diffuse idiopathic skeletal hyperostosis (1)
Evidence codes: IEA electronic annotation

Associated genes (1):
- Gja1 (gap junction protein, alpha 1): implicated via orthology, IEA based on GJA1 (Hsa)

Further genes annotated to more specific terms (37):
- Anxa11 (annexin A11)
- Col1a1 (collagen type I alpha 1 chain)
- Egf (epidermal growth factor)
- Ext1 (exostosin glycosyltransferase 1)
- Ext2 (exostosin glycosyltransferase 2)
- Extl1 (exostosin-like glycosyltransferase 1)
- Extl3 (exostosin-like glycosyltransferase 3)
- Fam111a (FAM111 trypsin like peptidase A)
- Fam111al1 (FAM111 trypsin like peptidase A like 1)
- Gh1 (growth hormone 1)
- Hnrnpa1 (heterogeneous nuclear ribonucleoprotein A1)
- Hnrnpa1-ps20 (heterogeneous nuclear ribonucleoprotein A1, pseudogene 20)
- Hnrnpa2b1 (heterogeneous nuclear ribonucleoprotein A2/B1)
- Hnrnpa3 (heterogeneous nuclear ribonucleoprotein A3)
- Hnrnpab (heterogeneous nuclear ribonucleoprotein A/B)
- Igf1 (insulin-like growth factor 1)
- Inpp5d (inositol polyphosphate-5-phosphatase D)
- LOC100911361 (heterogeneous nuclear ribonucleoprotein A3-like)
- LOC120096281 (heterogeneous nuclear ribonucleoprotein A3-like)
- Lrp4 (LDL receptor related protein 4)
- Lrp5 (LDL receptor related protein 5)
- Msi1 (musashi RNA-binding protein 1)
- Msi2 (musashi RNA-binding protein 2)
- Optn (optineurin)
- Pfn1 (profilin 1)
- Psmc5 (proteasome 26S subunit, ATPase 5)
- Pth1r (parathyroid hormone 1 receptor)
- Ptpn11 (protein tyrosine phosphatase, non-receptor type 11)
- Slc29a1 (solute carrier family 29 member 1)
- Sost (sclerostin)
- Sqstm1 (sequestosome 1)
- Tbce (tubulin folding cofactor E)
- Tnf (tumor necrosis factor)
- Tnfrsf11a (TNF receptor superfamily member 11A)
- Tnfrsf11b (TNF receptor superfamily member 11B)
- Vcp (valosin-containing protein)
- Zfp687 (zinc finger protein 687)
